Disease: Cleft Lip with or without Cleft Palate, Nonsyndromic, 8
Species: Homo sapiens
Database: Rat Genome Database disease ontology annotations
Identifier: DOID:9006424
Parent terms: is a ectodermal dysplasia; is a cleft lip
Evidence codes: IAGP association of genotype and phenotype

Genes annotated directly (1):
- TP63 (tumor protein p63): IAGP from ClinVar; IAGP from ClinVar PMID:10535733; IAGP from ClinVar PMID:24309930; 4 more
